Organism: Homo sapiens
Source: Rat Genome Database disease ontology annotations
Evidence codes: IAGP association of genotype and phenotype; IDA direct assay; ISO sequence orthology

Genes annotated directly (65):
- KMT2E (lysine methyltransferase 2E (inactive)): IAGP from ClinVar PMID:25741868
- CACNA1B (calcium voltage-gated channel subunit alpha1 B): IAGP from ClinVar PMID:25741868
- MTFMT (mitochondrial methionyl-tRNA formyltransferase): IAGP from ClinVar PMID:22499348; IAGP from ClinVar PMID:25741868
- FGFR3 (fibroblast growth factor receptor 3): IAGP from ClinVar PMID:10053006
- PURA (purine rich element binding protein A): IAGP from ClinVar; IAGP from ClinVar PMID:25741868
- AP4M1 (adaptor related protein complex 4 subunit mu 1): IAGP from ClinVar PMID:17576681
- PRICKLE2 (prickle planar cell polarity protein 2): IAGP from ClinVar PMID:25741868
- MRPS34 (mitochondrial ribosomal protein S34): IAGP from ClinVar PMID:25741868
- TSC2 (TSC complex subunit 2): IAGP from ClinVar PMID:10205261
- FOXP1 (forkhead box P1): IAGP from ClinVar PMID:28492532
- NSD1 (nuclear receptor binding SET domain protein 1): IAGP from ClinVar PMID:25741868
- RORB (RAR related orphan receptor B): IAGP from ClinVar PMID:25741868
- STXBP1 (syntaxin binding protein 1): IAGP from ClinVar PMID:19557857; IAGP from ClinVar PMID:23708187; IAGP from ClinVar PMID:25741868
- YWHAZ (tyrosine 3-monooxygenase/tryptophan 5-monooxygenase activation protein zeta): ISO PMID:21310218
- KCNB1 (potassium voltage-gated channel subfamily B member 1): IAGP from ClinVar PMID:28492532
- GABRG2 (gamma-aminobutyric acid type A receptor subunit gamma2): IAGP from ClinVar PMID:25741868
- FAR1 (fatty acyl-CoA reductase 1): IAGP from ClinVar PMID:25741868
- GRIN2B (glutamate ionotropic receptor NMDA type subunit 2B): ISO PMID:40827489
- NPY2R (neuropeptide Y receptor Y2): treatment, ISO PMID:17331209
- PAFAH1B1 (platelet activating factor acetylhydrolase 1b regulatory subunit 1): IAGP from ClinVar PMID:11115846
- SCN1A (sodium voltage-gated channel alpha subunit 1): IAGP from ClinVar PMID:17054684
- SLC6A1 (solute carrier family 6 member 1): IAGP from ClinVar; IAGP from ClinVar PMID:25363768; IAGP from ClinVar PMID:25741868
- CTSA (cathepsin A): IAGP from ClinVar PMID:25741868
- GCK (glucokinase): IAGP from ClinVar PMID:11942313
- MYT1L (myelin transcription factor 1 like): IAGP from ClinVar PMID:25741868
- DEPDC5 (DEP domain containing 5, GATOR1 subcomplex subunit): IAGP from ClinVar PMID:25741868
- ARHGEF9 (Cdc42 guanine nucleotide exchange factor 9): IAGP from ClinVar PMID:25741868
- KCNA3 (potassium voltage-gated channel subfamily A member 3): IAGP from ClinVar PMID:25741868
- CFTR (CF transmembrane conductance regulator): IAGP from ClinVar PMID:11186891
- NPY1R (neuropeptide Y receptor Y1): treatment, ISO PMID:17331209
- VAMP2 (vesicle associated membrane protein 2): IAGP from ClinVar PMID:25741868
- SCN2A (sodium voltage-gated channel alpha subunit 2): IAGP from ClinVar; IAGP from ClinVar PMID:12620097; IAGP from ClinVar PMID:23662938; 3 more
- NEXMIF (neurite extension and migration factor): IAGP from ClinVar PMID:23615299; IAGP from ClinVar PMID:25741868
- PGAP2 (post-GPI attachment to proteins 2): IAGP from ClinVar PMID:25741868
- CIC (capicua transcriptional repressor): IAGP from ClinVar PMID:25741868
- NPY5R (neuropeptide Y receptor Y5): treatment, ISO PMID:17331209
- ACADS (acyl-CoA dehydrogenase short chain): IAGP from ClinVar PMID:25741868
- KCNB2 (potassium voltage-gated channel subfamily B member 2): IAGP from ClinVar PMID:25741868
- EFHC1 (EF-hand domain containing 1): IAGP from ClinVar PMID:15258581; IAGP from ClinVar PMID:16199547; IAGP from ClinVar PMID:16839746; 9 more
- CILK1 (ciliogenesis associated kinase 1): IAGP from ClinVar PMID:25741868
- SCN8A (sodium voltage-gated channel alpha subunit 8): IAGP from ClinVar PMID:25741868
- EP400 (E1A binding protein p400): IAGP from ClinVar PMID:25741868
- CLCN2 (chloride voltage-gated channel 2): IAGP from ClinVar PMID:19191339
- NUS1 (NUS1 dehydrodolichyl diphosphate synthase subunit): IAGP from ClinVar PMID:25741868
- MTHFR (methylenetetrahydrofolate reductase): IAGP from ClinVar PMID:28492532
- PIGO (phosphatidylinositol glycan anchor biosynthesis class O): IAGP from ClinVar PMID:25741868
- PPP3CA (protein phosphatase 3 catalytic subunit alpha): IAGP from ClinVar PMID:25741868
- CHD2 (chromodomain helicase DNA binding protein 2): IAGP from ClinVar PMID:23708187; IAGP from ClinVar PMID:25741868
- SLC2A1 (solute carrier family 2 member 1): IAGP from ClinVar PMID:10980529; IAGP from ClinVar PMID:19630075; IAGP from ClinVar PMID:23280796
- WNK3 (WNK lysine deficient protein kinase 3): IAGP from ClinVar PMID:25741868
- DRD3 (dopamine receptor D3): ISO PMID:11597777
- CACNA1G (calcium voltage-gated channel subunit alpha1 G): IAGP from ClinVar PMID:25741868
- NIPA2 (NIPA magnesium transporter 2): IAGP from ClinVar PMID:22367439
- DIP2B (DIP2 acetate--CoA ligase B (putative)): IAGP from ClinVar PMID:25741868
- CACNA1A (calcium voltage-gated channel subunit alpha1 A): IAGP from ClinVar PMID:17576681; IAGP from ClinVar PMID:25741868; IAGP from ClinVar PMID:26795593
- MVK (mevalonate kinase): IAGP from ClinVar PMID:10369261
- TUBB2A (tubulin beta 2A class IIa): IAGP from ClinVar PMID:25741868
- MECP2 (methyl-CpG binding protein 2): IAGP from ClinVar PMID:28186668
- CLCN4 (Cl-/H+ antiporter 4): IAGP from ClinVar PMID:25741868
- CSNK2A1 (casein kinase 2 alpha 1): IAGP from ClinVar PMID:11574463
- ASXL3 (ASXL transcriptional regulator 3): IAGP from ClinVar; IAGP from ClinVar PMID:25741868
- KCND1 (potassium voltage-gated channel subfamily D member 1): IAGP from ClinVar PMID:25741868
- IQSEC2 (IQ motif and Sec7 domain ArfGEF 2): IAGP from ClinVar PMID:25741868
- SETD2 (SET domain containing 2, histone lysine methyltransferase): IAGP from ClinVar PMID:28492532
- NPY (neuropeptide Y): treatment, IDA PMID:17331209; ISO PMID:24039965

Genes annotated directly: IAGP from ClinVar (10):
- CHAMP1 (chromosome alignment maintaining phosphoprotein 1)
- CREBBP (CREB binding lysine acetyltransferase)
- DHFR (dihydrofolate reductase)
- EBF3 (EBF transcription factor 3)
- HUWE1 (HECT, UBA and WWE domain containing E3 ubiquitin protein ligase 1)
- INTU (inturned planar cell polarity protein)
- PAPSS1 (3'-phosphoadenosine 5'-phosphosulfate synthase 1)
- SPTBN4 (spectrin beta, non-erythrocytic 4)
- SYNGAP1 (synaptic Ras GTPase activating protein 1)
- SYT1 (synaptotagmin 1)

Further genes annotated to more specific terms (66):
CCND2, KCNJ10, NTF3, LGI1, ADRA2B, KCNQ2, ZNF142, POMC, GABRA6, LGI4, CAPRIN1, MMP9, GLUD1, BDNF, GABRA1, NGF, JRK, TBC1D24, CACNG3, CACNA1H, HSPA8, YEATS2, CACNA2D2, CHRNA7, GRIK1,
CYP2D6, KCNK9, CACNG2, SNAP25, CNTN2, CNTNAP2, SCN1B, STARD7, PRKD1, BCHE, RARS2, CACNB4, SRPX2, GATM, RAPGEF2, HTR7, NEFH, TNRC6A, SCN3A, RELN, FGF2, KCNA1, GABRB3, LIG1, ZEB2,
OXT, DYNC1H1, GRIN2A, PCDH19, HCN1, SAMD12, DNM1, SPTAN1, BRD2, HBEGF, KCNQ3, MARCHF6, NEU1, NES, PRICKLE1, DGKD

Disease: absence epilepsy
An electroclinical syndrome characterized by the occurrence of generalized onset seizures that cause lapses in awareness, begin and end abruptly, typically last only a few seconds and are associated with abnormal spike-wave discharges as seen by electroencephalogram.
Identifier: DOID:0070309
Synonyms: absence epilepsies; absence seizure; Absence Seizure Disorder; Absence Seizure Disorders; absence seizures; GENERALIZED NON-MOTOR (ABSENCE) SEIZURE
Parent terms: is a electroclinical syndrome
Child terms with annotated genes: childhood electroclinical syndrome (41); adolescence-adult electroclinical syndrome (43)
